alimentary system (part 2 of 3)
Mus musculus, Alliance of Genome Resources curated wild-type expression

Identifier: EMAPA:16246
Parent terms: is a organ system; part of visceral organ system
Child terms with annotated genes: gut (7808); mouth-foregut junction (5); oral region (5228); anal region (43); alimentary system epithelium (2016); intestine (4850); alimentary system mesenchyme (832); alimentary system smooth muscle (201); alimentary system ectoderm (139); alimentary system endoderm (149); alimentary system vascular element (22); alimentary system mucosa (1021); alimentary system mesentery (268); alimentary system serosa (13)
Aspect: anatomical structure
Further genes annotated only to more specific terms: 6866

Genes expressed here, continued:
- Elf1: (TS22, RNA in situ) PMID:14681479
- Plau: (TS22, RNA in situ) PMID:14681479
- Mybpc3: (TS22, RNA in situ) PMID:14681479
- Pgam1: (TS22, RNA in situ) PMID:14681479
- Atp8a1: (TS22, RNA in situ) PMID:14681479
- Slc25a45: (TS22, RNA in situ) PMID:14681479
- Pah: (TS22, RNA in situ) PMID:14681479
- Ugp2: (TS22, RNA in situ) PMID:14681479
- Cyp51: (TS22, RNA in situ) PMID:14681479
- Inpp5b: (TS22, RNA in situ) PMID:14681479
- Fgf5: (TS22, RNA in situ) PMID:14681479
- Aco2: (TS22, RNA in situ) PMID:14681479
- Nos3: (TS22, RNA in situ) PMID:14681479
- Gls: (TS22, RNA in situ) PMID:14681479
- Nanp: (TS22, RNA in situ) PMID:14681479
- Iigp1: (TS22, RNA in situ) PMID:14681479
- Mboat7: (TS22, RNA in situ) PMID:14681479
- Srf: (TS22, RNA in situ) PMID:14681479
- Lypla2: (TS22, RNA in situ) PMID:14681479
- Gpd2: (TS22, RNA in situ) PMID:14681479
- Gsto1: (TS22, RNA in situ) PMID:14681479
- Tgtp1: (TS22, RNA in situ) PMID:14681479
- Ogdh: (TS22, RNA in situ) PMID:14681479
- Pigq: (TS22, RNA in situ) PMID:14681479
- Slc25a22: (TS22, RNA in situ) PMID:14681479
- Adarb2: (TS22, RNA in situ) PMID:14681479
- Map2k3: (TS22, RNA in situ) PMID:14681479
- Synj2: (TS22, RNA in situ) PMID:14681479
- Me1: (TS22, RNA in situ) PMID:14681479
- Cnr1: (TS22, RNA in situ) PMID:14681479
- Polr3f: (TS22, RNA in situ) PMID:14681479
- Ndufb6: (TS22, RNA in situ) PMID:14681479
- Mtmr3: (TS22, RNA in situ) PMID:14681479
- Col4a1: (TS22, RNA in situ) PMID:14681479
- Gstm5: (TS22, RNA in situ) PMID:14681479
- Aldoc: (TS22, RNA in situ) PMID:14681479
- Acsl1: (TS22, RNA in situ) PMID:14681479
- Ephb2: (TS22, RNA in situ) PMID:14681479
- Gart: (TS22, RNA in situ) PMID:14681479
- Adamts1: (TS22, RNA in situ) PMID:14681479
- Tcf4: (TS22, RNA in situ) PMID:14681479
- Fdps: (TS22, RNA in situ) PMID:14681479
- Rpp25: (TS22, RNA in situ) PMID:14681479
- Foxb2: (TS22, RNA in situ) PMID:14681479
- Eva1c: (TS22, RNA in situ) PMID:14681479
- Nrtn: (TS22, RNA in situ) PMID:14681479
- Ap2b1: (TS22, RNA in situ) PMID:14681479
- Stk26: (TS22, RNA in situ) PMID:14681479
- Vnn1: (TS22, RNA in situ) PMID:14681479
- Hs3st3a1: (TS22, RNA in situ) PMID:14681479
- Pbk: (TS22, RNA in situ) PMID:14681479
- Sfrp1: (TS22, RNA in situ) PMID:14681479
- Fgf8: (TS22, RNA in situ) PMID:14681479
- Tdh: (TS22, RNA in situ) PMID:14681479
- Pof1b: (TS28, immunohistochemistry) PMID:17123869
- Wnt10a: (TS22, RNA in situ) PMID:14681479
- Cd38: (TS22, RNA in situ) PMID:14681479
- Gad2 (glutamic acid decarboxylase 2): (TS22, RNA in situ) PMID:14681479
- Ndufv1: (TS22, RNA in situ) PMID:14681479
- Srd5a1: (TS22, RNA in situ) PMID:14681479
- Grhl3: (TS22, RNA in situ) PMID:14681479
- Pnp2: (TS22, RNA in situ) PMID:14681479
- Atp6v1f: (TS22, RNA in situ) PMID:14681479
- Cyp2c29: (TS22, RNA in situ) PMID:14681479
- Cndp1: (TS22, RNA in situ) PMID:14681479
- Gpam: (TS22, RNA in situ) PMID:14681479
- Jam2: (TS22, RNA in situ) PMID:14681479
- Flot1: (TS22, RNA in situ) PMID:14681479
- Dtd1: (TS22, RNA in situ) PMID:14681479
- Npr2: (TS22, RNA in situ) PMID:14681479
- Polr1d: (TS22, RNA in situ) PMID:14681479
- Chst11: (TS22, RNA in situ) PMID:14681479
- Itga3: (TS22, RNA in situ) PMID:14681479
- Aff3: (TS22, RNA in situ) PMID:14681479
- Gsta3: (TS22, RNA in situ) PMID:14681479
- Ndel1: (TS22, RNA in situ) PMID:14681479
- Trim9: (TS22, RNA in situ) PMID:14681479
- Bnip3l: (TS22, RNA in situ) PMID:14681479
- Aldh1a1: (TS22, RNA in situ) PMID:14681479
- Pycr1: (TS22, RNA in situ) PMID:14681479
- Kif11: (TS22, RNA in situ) PMID:14681479
- Prkcz: (TS22, RNA in situ) PMID:14681479
- Tff1: (TS22, RNA in situ) PMID:14681479
- Jarid2: (TS22, RNA in situ) PMID:14681479
- Mars2: (TS22, RNA in situ) PMID:14681479
- Ptges: (TS22, RNA in situ) PMID:14681479
- Polr3d: (TS22, RNA in situ) PMID:14681479
- Plk2: (TS22, RNA in situ) PMID:14681479
- Acot12: (TS22, RNA in situ) PMID:14681479
- Got1: (TS22, RNA in situ) PMID:14681479
- Cd81: (TS22, RNA in situ) PMID:14681479
- Cpz: (TS22, RNA in situ) PMID:14681479
- Wapl (WAPL cohesin release factor): (TS22, RNA in situ) PMID:14681479
- Mtf2: (TS22, RNA in situ) PMID:14681479
- Plcb2: (TS22, RNA in situ) PMID:14681479
- Urod: (TS22, RNA in situ) PMID:14681479
- Atp5pb: (TS22, RNA in situ) PMID:14681479
- Ahcyl2: (TS22, RNA in situ) PMID:14681479
- Cnih2: (TS22, RNA in situ) PMID:14681479
- Ehhadh: (TS22, RNA in situ) PMID:14681479
- Plpp1: (TS22, RNA in situ) PMID:14681479
- Sfn: (TS22, RNA in situ) PMID:14681479
- Csnk2a1: (TS22, RNA in situ) PMID:14681479
- Uqcr10: (TS22, RNA in situ) PMID:14681479
- Ndst1: (TS22, RNA in situ) PMID:14681479
- Pi4ka: (TS22, RNA in situ) PMID:14681479
- Adi1: (TS22, RNA in situ) PMID:14681479
- Cdo1 (cysteine dioxygenase 1, cytosolic): (TS22, RNA in situ) PMID:14681479
- Kmt5c: (TS22, RNA in situ) PMID:14681479
- Tmeff1: (TS22, RNA in situ) PMID:14681479
- Esr1: (TS22, RNA in situ) PMID:14681479
- Cad: (TS22, RNA in situ) PMID:14681479
- Vamp2: (TS22, RNA in situ) PMID:14681479
- Aff4: (TS22, RNA in situ) PMID:14681479
- Acox1: (TS22, RNA in situ) PMID:14681479
- Por: (TS22, RNA in situ) PMID:14681479
- Acsl5: (TS22, RNA in situ) PMID:14681479
- Cdk5r1 (cyclin dependent kinase 5, regulatory subunit 1): (TS22, RNA in situ) PMID:14681479
- Gch1: (TS22, RNA in situ) PMID:14681479
- Igf2bp2: (TS15, RT-PCR) PMID:31209109
- Rpn2: (TS22, RNA in situ) PMID:14681479
- Map2k4: (TS22, RNA in situ) PMID:14681479
- Il11ra2 (interleukin 11 receptor subunit alpha 2): (TS23, RNA in situ) PMID:21267068
- Tlx2: (TS22, RNA in situ) PMID:14681479
- Ca8: (TS22, RNA in situ) PMID:14681479
- Hmox1: (TS22, RNA in situ) PMID:14681479
- Dlx1 (distal-less homeobox 1): (TS22, RNA in situ) PMID:14681479
- Slc6a4: (TS22, RNA in situ) PMID:14681479
- Ocln: (TS22, RNA in situ) PMID:14681479
- Ldb3: (TS22, RNA in situ) PMID:14681479
- Hoxa9: (TS22, RNA in situ) PMID:14681479
- Erh: (TS22, RNA in situ) PMID:14681479
- Dpysl3: (TS22, RNA in situ) PMID:14681479
- Csgalnact1 (chondroitin sulfate N-acetylgalactosaminyltransferase 1): (TS22, RNA in situ) PMID:14681479
- Cyp3a11: (TS22, RNA in situ) PMID:14681479
- Six2: (TS22, RNA in situ) PMID:14681479
- Plpp2: (TS22, RNA in situ) PMID:14681479
- Septin7: (TS22, RNA in situ) PMID:14681479
- Hk1: (TS22, RNA in situ) PMID:14681479
- Gng10: (TS23, RNA in situ) PMID:21267068
- Sh3bgr: (TS22, RNA in situ) PMID:14681479
- Nkx3-2: (TS22, RNA in situ) PMID:14681479
- Hmbs: (TS22, RNA in situ) PMID:14681479
- Sod1: (TS22, RNA in situ) PMID:14681479
- Satb1: (TS22, RNA in situ) PMID:14681479
- Gria1: (TS22, RNA in situ) PMID:14681479
- Zfand5: (TS22, RNA in situ) PMID:14681479
- Ugcg: (TS22, RNA in situ) PMID:14681479
- Cth: (TS22, RNA in situ) PMID:14681479
- Gpi1 (glucose-6-phosphate isomerase 1): (TS22, RNA in situ) PMID:14681479
- Pla2g4b: (TS22, RNA in situ) PMID:14681479
- Lamc1: (TS22, RNA in situ) PMID:14681479
- Gsta2: (TS22, RNA in situ) PMID:14681479
- Pole4: (TS22, RNA in situ) PMID:14681479
- Pomgnt1: (TS22, RNA in situ) PMID:14681479
- Rpn1 (ribophorin I): (TS22, RNA in situ) PMID:14681479
- Plcg1: (TS22, RNA in situ) PMID:14681479
- 9130024F11Rik: (TS22, RNA in situ) PMID:14681479
- Zfp422 (zinc finger protein 422): (TS23, RNA in situ) PMID:21267068
- Tff3: (TS22, RNA in situ) PMID:14681479
- Cmpk2: (TS22, RNA in situ) PMID:14681479
- Coxfa4l2: (TS22, RNA in situ) PMID:14681479
- Ephx1: (TS22, RNA in situ) PMID:14681479
- Pck1: (TS22, RNA in situ) PMID:14681479
- Rnf11: (TS22, RNA in situ) PMID:14681479
- Ptdss2: (TS22, RNA in situ) PMID:14681479
- Tenm2: (TS22, RNA in situ) PMID:14681479
- Slco2a1 (solute carrier organic anion transporter family, member 2a1): (TS22, RNA in situ) PMID:14681479
- Psat1: (TS22, RNA in situ) PMID:14681479
- Coasy: (TS22, RNA in situ) PMID:14681479
- Ache: (TS22, RNA in situ) PMID:14681479
- Rad21: (TS22, RNA in situ) PMID:14681479
- Itpr1 (inositol 1,4,5-trisphosphate receptor 1): (TS17, RNA in situ) PMID:9986730
- Mtmr6: (TS22, RNA in situ) PMID:14681479
- Aldh1a2: (TS22, RNA in situ) PMID:14681479
- Pde1a: (TS22, RNA in situ) PMID:14681479
- Pafah1b2: (TS22, RNA in situ) PMID:14681479
- Acot7: (TS22, RNA in situ) PMID:14681479
- St6galnac4: (TS22, RNA in situ) PMID:14681479
- Aff1: (TS25, RNA in situ) PMID:9365243; (TS22, RNA in situ) PMID:14681479; 2 more
- Pafah2: (TS22, RNA in situ) PMID:14681479
- Clock: (TS22, RNA in situ) PMID:14681479
- Lias: (TS22, RNA in situ) PMID:14681479
- Pofut2: (TS22, RNA in situ) PMID:14681479
- Spi1: (TS22, RNA in situ) PMID:14681479
- Gins1: (TS22, RNA in situ) PMID:14681479
- Sepsecs: (TS22, RNA in situ) PMID:14681479
- Gulo (gulonolactone (L-) oxidase): (TS22, RNA in situ) PMID:14681479
- Gmps: (TS22, RNA in situ) PMID:14681479
- Gas1: (TS22, RNA in situ) PMID:14681479
- Smarca5: (TS22, RNA in situ) PMID:14681479
- Fzd2: (TS22, RNA in situ) PMID:14681479
- Tenm1: (TS22, RNA in situ) PMID:14681479
- P4hb: (TS22, RNA in situ) PMID:14681479
- Ywhah: (TS22, RNA in situ) PMID:14681479
- Ahcyl1: (TS22, RNA in situ) PMID:14681479
- Scly: (TS22, RNA in situ) PMID:14681479
- Nr5a2: (TS22, RNA in situ) PMID:14681479
- Atp2b1: (TS22, RNA in situ) PMID:14681479
- Mef2c: (TS22, RNA in situ) PMID:14681479
- Foxi3: (TS14, RNA in situ) PMID:23441037
- Ryk: (TS22, RNA in situ) PMID:14681479
- Fech: (TS22, RNA in situ) PMID:14681479
- Echs1: (TS22, RNA in situ) PMID:14681479
- Atf5: (TS22, RNA in situ) PMID:14681479
- Atp5me (ATP synthase membrane subunit e): (TS22, RNA in situ) PMID:14681479
- Fgf4: (TS22, RNA in situ) PMID:14681479
- Inpp4b: (TS22, RNA in situ) PMID:14681479
- Chsy1: (TS22, RNA in situ) PMID:14681479
- Gsta1: (TS22, RNA in situ) PMID:14681479
- Pygl: (TS22, RNA in situ) PMID:14681479
- B4galt3: (TS22, RNA in situ) PMID:14681479
- Tst: (TS22, RNA in situ) PMID:14681479
- Adar: (TS22, RNA in situ) PMID:14681479
- Dpysl2 (dihydropyrimidinase-like 2): (TS22, RNA in situ) PMID:14681479
- Gpt: (TS22, RNA in situ) PMID:14681479
- Qprt: (TS22, RNA in situ) PMID:14681479
- Pak1: (TS22, RNA in situ) PMID:14681479
- Ak5: (TS22, RNA in situ) PMID:14681479
- Fh1: (TS22, RNA in situ) PMID:14681479
- Aco1: (TS22, RNA in situ) PMID:14681479
- Slc6a8: (TS22, RNA in situ) PMID:14681479
- Slc39a4: (TS22, RNA in situ) PMID:14681479
- Aldh2: (TS22, RNA in situ) PMID:14681479
- Bub1: (TS22, RNA in situ) PMID:14681479
- Map4k3: (TS22, RNA in situ) PMID:14681479
- Espl1: (TS22, RNA in situ) PMID:14681479
- Stat5a: (TS22, RNA in situ) PMID:14681479
- Cert1: (TS22, RNA in situ) PMID:14681479
- Efna3: (TS22, RNA in situ) PMID:14681479
- Gsta4: (TS22, RNA in situ) PMID:14681479
- Smc4: (TS22, RNA in situ) PMID:14681479
- Slc39a1: (TS22, RNA in situ) PMID:14681479
- Hnf4a: (TS22, RNA in situ) PMID:14681479
- Ctdsp2 (CTD small phosphatase 2): (TS23, RNA in situ) PMID:21267068
- Tecr: (TS22, RNA in situ) PMID:14681479
- Ckmt1: (TS22, RNA in situ) PMID:14681479
- Dmrt3: (TS22, RNA in situ) PMID:14681479
- Jund: (TS22, RNA in situ) PMID:14681479
- Atp6v0a4: (TS22, RNA in situ) PMID:14681479
- B3gat2: (TS22, RNA in situ) PMID:14681479
- Ets2: (TS22, RNA in situ) PMID:14681479
- Pln: (TS22, RNA in situ) PMID:14681479
- Ascl1: (TS22, RNA in situ) PMID:14681479
- Dad1: (TS22, RNA in situ) PMID:14681479
- Nme6: (TS22, RNA in situ) PMID:14681479
- Sgpp1: (TS22, RNA in situ) PMID:14681479
- Mau2: (TS22, RNA in situ) PMID:14681479
- Spcs3: (TS22, RNA in situ) PMID:14681479
- Dlx6: (TS22, RNA in situ) PMID:14681479
- Atp6v0e: (TS22, RNA in situ) PMID:14681479
- Cps1 (carbamoyl-phosphate synthetase 1): (TS22, RNA in situ) PMID:14681479
- Ces1d: (TS22, RNA in situ) PMID:14681479
- Got2: (TS22, RNA in situ) PMID:14681479
- Srm: (TS22, RNA in situ) PMID:14681479
- Fzd8 (frizzled class receptor 8): (TS19, RNA in situ) PMID:18364260; (TS22, RNA in situ) PMID:14681479
- Idh2: (TS22, RNA in situ) PMID:14681479
- Slc31a1: (TS22, RNA in situ) PMID:14681479
- Fzd6: (TS19, RNA in situ) PMID:18364260; (TS22, RNA in situ) PMID:14681479
- Gabrb1: (TS22, RNA in situ) PMID:14681479
- P3h4: (TS22, RNA in situ) PMID:14681479
- Pkm (pyruvate kinase, muscle): (TS22, RNA in situ) PMID:14681479
- Recql4: (TS22, RNA in situ) PMID:14681479
- Rhag: (TS22, RNA in situ) PMID:14681479
- Cbr3: (TS22, RNA in situ) PMID:14681479
- Cpe: (TS22, RNA in situ) PMID:14681479
- Adat1: (TS22, RNA in situ) PMID:14681479
- Nr4a2: (TS22, RNA in situ) PMID:14681479
- Cry2: (TS22, RNA in situ) PMID:14681479
- Amacr: (TS22, RNA in situ) PMID:14681479
- Uqcrc2: (TS22, RNA in situ) PMID:14681479
- Crabp1: (TS22, RNA in situ) PMID:14681479
- Sod2: (TS22, RNA in situ) PMID:14681479
- Art1: (TS22, RNA in situ) PMID:14681479
- Lhx8: (TS22, RNA in situ) PMID:14681479
- Atp6v1g1: (TS22, RNA in situ) PMID:14681479
- Ahcy (S-adenosylhomocysteine hydrolase): (TS22, RNA in situ) PMID:14681479
- Cxcl12: (TS22, RNA in situ) PMID:14681479
- Dpyd: (TS22, RNA in situ) PMID:14681479
- Hspb8: (TS22, RNA in situ) PMID:14681479
- Atp5mf: (TS22, RNA in situ) PMID:14681479
- Sdhd: (TS22, RNA in situ) PMID:14681479
- Map2k6: (TS22, RNA in situ) PMID:14681479
- Trim25: (TS22, RNA in situ) PMID:14681479
- Dkk1: (TS22, RNA in situ) PMID:14681479
- Mdk: (TS22, RNA in situ) PMID:14681479
- Acaca: (TS22, RNA in situ) PMID:14681479
- Fbp1 (fructose bisphosphatase 1): (TS22, RNA in situ) PMID:14681479
- Lancl1: (TS22, RNA in situ) PMID:14681479
- Arx: (TS22, RNA in situ) PMID:14681479
- Mafg: (TS22, RNA in situ) PMID:14681479
- Gmppb: (TS22, RNA in situ) PMID:14681479
- Wnt7a: (TS22, RNA in situ) PMID:14681479; (TS19, RNA in situ) PMID:18364260
- Lhx9: (TS22, RNA in situ) PMID:14681479
- Wt1: (TS22, RNA in situ) PMID:14681479
- Ckb: (TS22, RNA in situ) PMID:14681479
- Gata1: (TS22, RNA in situ) PMID:14681479
- Pck2: (TS22, RNA in situ) PMID:14681479
- Chi3l1: (TS22, RNA in situ) PMID:14681479
- Kcne2: (TS22, RNA in situ) PMID:14681479
- Elovl6: (TS22, RNA in situ) PMID:14681479
- Crat: (TS22, RNA in situ) PMID:14681479
- Wnt5b: (TS22, RNA in situ) PMID:14681479; (TS19, RNA in situ) PMID:18364260
- Plcxd2: (TS22, RNA in situ) PMID:14681479
- Phgdh: (TS22, RNA in situ) PMID:14681479
- Cdh10: (TS22, RNA in situ) PMID:14681479
- Smc1a: (TS22, RNA in situ) PMID:14681479
- Cited2: (TS22, RNA in situ) PMID:14681479
- Plk1: (TS22, RNA in situ) PMID:14681479
- Mgat3: (TS22, RNA in situ) PMID:14681479
- Map3k5: (TS22, RNA in situ) PMID:14681479
- Dtx1: (TS22, RNA in situ) PMID:14681479
- Plxnb1: (TS22, RNA in situ) PMID:14681479
- Stmn4 (stathmin-like 4): (TS22, RNA in situ) PMID:14681479
- Cyp2b19: (TS22, RNA in situ) PMID:14681479
- Penk: (TS22, RNA in situ) PMID:14681479
- Kcnn4: (TS22, RNA in situ) PMID:14681479
- Slc38a10: (TS22, RNA in situ) PMID:14681479
- Rasip1: (TS23, RNA in situ) PMID:21267068
- Atp6v1b2: (TS22, RNA in situ) PMID:14681479
- Atp1b4: (TS22, RNA in situ) PMID:14681479
- Prc1 (protein regulator of cytokinesis 1): (TS22, RNA in situ) PMID:14681479
- Irx1: (TS22, RNA in situ) PMID:14681479
- Pkia: (TS22, RNA in situ) PMID:14681479
- Pisd: (TS22, RNA in situ) PMID:14681479
- Pappa2: (TS22, RNA in situ) PMID:14681479
- Mars1: (TS22, RNA in situ) PMID:14681479
- Nt5c3: (TS22, RNA in situ) PMID:14681479
- Slc5a1: (TS22, RNA in situ) PMID:14681479
- Extl3: (TS22, RNA in situ) PMID:14681479; (TS26, RNA in situ) PMID:14618397; 1 more
- Tmod3: (TS22, RNA in situ) PMID:14681479
- Carns1: (TS22, RNA in situ) PMID:14681479
- Cask: (TS22, RNA in situ) PMID:14681479
- Mettl8 (methyltransferase 8, methylcytidine): (TS23, RNA in situ) PMID:21267068
- Tkt: (TS22, RNA in situ) PMID:14681479
- Rora: (TS22, RNA in situ) PMID:14681479
- Psap: (TS22, RNA in situ) PMID:14681479
- Sema3c: (TS22, RNA in situ) PMID:14681479
- Dlx2: (TS22, RNA in situ) PMID:14681479
- Cdkn1a: (TS22, RNA in situ) PMID:14681479
- Fgf14: (TS22, RNA in situ) PMID:14681479
- Pfkl: (TS22, RNA in situ) PMID:14681479
- Haus6: (TS22, RNA in situ) PMID:14681479
- Agk: (TS22, RNA in situ) PMID:14681479
- Gars1 (glycyl-tRNA synthetase 1): (TS22, RNA in situ) PMID:14681479
- Rdh13: (TS22, RNA in situ) PMID:14681479
- Suox: (TS22, RNA in situ) PMID:14681479
- Dcn: (TS22, RNA in situ) PMID:14681479
- Gpx8: (TS23, RNA in situ) PMID:21267068; (TS22, RNA in situ) PMID:14681479
- Ube3c (ubiquitin protein ligase E3C): (TS22, RNA in situ) PMID:14681479
- Pmel: (TS22, RNA in situ) PMID:14681479
- Rnaset2a: (TS22, RNA in situ) PMID:14681479
- Papss1: (TS22, RNA in situ) PMID:14681479
- Zeb2: (TS24, RNA in situ) PMID:15006694; (TS22, RNA in situ) PMID:14681479
- Tmem54: (TS22, RNA in situ) PMID:14681479
- Wnk1: (TS22, RNA in situ) PMID:14681479
- H2bc4: (TS22, RNA in situ) PMID:14681479
- Slc14a1: (TS22, RNA in situ) PMID:14681479
- Itpkb: (TS22, RNA in situ) PMID:14681479
- Fgfr1: (TS22, RNA in situ) PMID:14681479
- Agpat3: (TS22, RNA in situ) PMID:14681479
- Khk (ketohexokinase): (TS22, RNA in situ) PMID:14681479
- Syt4: (TS22, RNA in situ) PMID:14681479
- Itga4: (TS22, RNA in situ) PMID:14681479
- Chodl: (TS22, RNA in situ) PMID:14681479
- Pole2: (TS22, RNA in situ) PMID:14681479
- Akr1a1: (TS22, RNA in situ) PMID:14681479
- Abcg2: (TS22, RNA in situ) PMID:14681479
- Sec11c: (TS22, RNA in situ) PMID:14681479
- Pak4 (p21 (RAC1) activated kinase 4): (TS22, RNA in situ) PMID:14681479
- Asns: (TS22, RNA in situ) PMID:14681479
- Cemip2: (TS22, RNA in situ) PMID:14681479
- Gstm2: (TS22, RNA in situ) PMID:14681479
- Ghrh: (TS22, RNA in situ) PMID:14681479
- Elovl5: (TS22, RNA in situ) PMID:14681479
- Hprt1: (TS22, RNA in situ) PMID:14681479
- Psph (phosphoserine phosphatase): (TS22, RNA in situ) PMID:14681479
- Cnn3: (TS23, RNA in situ) PMID:21267068
- Nfia: (TS22, RNA in situ) PMID:14681479
- Ascl2: (TS22, RNA in situ) PMID:14681479
- Sox9: (TS22, RNA in situ) PMID:14681479
- Synj1: (TS22, RNA in situ) PMID:14681479
- Cox7a2: (TS22, RNA in situ) PMID:14681479
- Hspb7: (TS22, RNA in situ) PMID:14681479
- Chst4: (TS22, RNA in situ) PMID:14681479
- Bace2: (TS22, RNA in situ) PMID:14681479
- Ctps1: (TS22, RNA in situ) PMID:14681479
- Actc1 (actin, alpha, cardiac muscle 1): (TS22, RNA in situ) PMID:14681479
- Trpm2: (TS22, RNA in situ) PMID:14681479
- Smc2: (TS22, RNA in situ) PMID:14681479
- Ugt1a6b: (TS22, RNA in situ) PMID:14681479
- Prkar1b: (TS22, RNA in situ) PMID:14681479
- Col26a1: (TS23, RNA in situ) PMID:21267068
- Pde8a: (TS22, RNA in situ) PMID:14681479
- Dkk3: (TS22, RNA in situ) PMID:14681479
- G3bp1: (TS22, RNA in situ) PMID:14681479
- Cdk16: (TS26, northern) PMID:1437147
- Traf4: (TS22, RNA in situ) PMID:14681479
- Hoxd11: (TS22, RNA in situ) PMID:14681479
- Cyp2d9: (TS22, RNA in situ) PMID:14681479
- Hmox2: (TS22, RNA in situ) PMID:14681479
- Txnrd2: (TS22, RNA in situ) PMID:14681479
- Tafazzin: (TS22, RNA in situ) PMID:14681479
- Kifc2: (TS22, RNA in situ) PMID:14681479
- Adk (adenosine kinase): (TS22, RNA in situ) PMID:14681479
- Papss2 (3'-phosphoadenosine 5'-phosphosulfate synthase 2): (TS22, RNA in situ) PMID:14681479
- Ptpru: (TS22, RNA in situ) PMID:14681479
- Abcb10: (TS22, RNA in situ) PMID:14681479; (TS21, RNA in situ) PMID:10835348
- Cat: (TS22, RNA in situ) PMID:14681479
- Atp1a2: (TS22, RNA in situ) PMID:14681479
- Srgap3: (TS22, RNA in situ) PMID:14681479
- Abca8b: (TS22, RNA in situ) PMID:14681479
- Ak2: (TS22, RNA in situ) PMID:14681479
- Anp32a: (TS22, RNA in situ) PMID:14681479
- Minpp1: (TS22, RNA in situ) PMID:14681479
- Tab2: (TS22, RNA in situ) PMID:14681479
- Gpld1: (TS22, RNA in situ) PMID:14681479
- Neurog2: (TS22, RNA in situ) PMID:14681479
- Syt1: (TS22, RNA in situ) PMID:14681479
- Fgfr3 (fibroblast growth factor receptor 3): (TS22, RNA in situ) PMID:14681479
- Wars1: (TS22, RNA in situ) PMID:14681479
- Acsl3: (TS22, RNA in situ) PMID:14681479
- L1cam: (TS22, RNA in situ) PMID:14681479
- Ndufs7: (TS22, RNA in situ) PMID:14681479
- Pank4: (TS22, RNA in situ) PMID:14681479
- Setd7: (TS22, RNA in situ) PMID:14681479
- B4galt1: (TS22, RNA in situ) PMID:14681479
- Ndufa8: (TS22, RNA in situ) PMID:14681479
- E2f3: (TS22, RNA in situ) PMID:14681479
- Cnot1: (TS22, RNA in situ) PMID:14681479
- Dlst: (TS22, RNA in situ) PMID:14681479
- Hsd11b1: (TS22, RNA in situ) PMID:14681479
- Qdpr: (TS22, RNA in situ) PMID:14681479
- Aldh7a1: (TS22, RNA in situ) PMID:14681479
- Slc25a3: (TS22, RNA in situ) PMID:14681479
- Scg2: (TS22, RNA in situ) PMID:14681479
- Xpo1: (TS22, RNA in situ) PMID:14681479
- Otc: (TS22, RNA in situ) PMID:14681479
- Pitx3: (TS22, RNA in situ) PMID:14681479
- Bmi1: (TS22, RNA in situ) PMID:14681479
- Cyp4f13: (TS22, RNA in situ) PMID:14681479
- Nsd2: (TS22, RNA in situ) PMID:14681479
- Aldh1b1: (TS22, RNA in situ) PMID:14681479
- Aadat: (TS22, RNA in situ) PMID:14681479
- Cbr1: (TS22, RNA in situ) PMID:14681479
- Atp2b3: (TS22, RNA in situ) PMID:14681479
- Enc1: (TS22, RNA in situ) PMID:14681479
- Tmem176b: (TS22, RNA in situ) PMID:14681479
- Ak1: (TS22, RNA in situ) PMID:14681479
- Polr2l: (TS22, RNA in situ) PMID:14681479
- Ftcd: (TS22, RNA in situ) PMID:14681479
- Syt11: (TS22, RNA in situ) PMID:14681479
- Tspo: (TS22, RNA in situ) PMID:14681479
- Cdk4: (TS22, RNA in situ) PMID:14681479
- Podxl: (TS22, RNA in situ) PMID:14681479
- Aacs: (TS22, RNA in situ) PMID:14681479
- Mfng: (TS22, RNA in situ) PMID:14681479
- Tomm70a (translocase of outer mitochondrial membrane 70A): (TS22, RNA in situ) PMID:14681479
- Pde7a: (TS22, RNA in situ) PMID:14681479
- Lhx2: (TS22, RNA in situ) PMID:14681479
- Mapkbp1: (TS22, RNA in situ) PMID:14681479
- Plp1: (TS22, RNA in situ) PMID:14681479
- Inmt: (TS22, RNA in situ) PMID:14681479
- Mtpn: (TS22, RNA in situ) PMID:14681479
- Cdk14: (TS22, RNA in situ) PMID:14681479
- Abl1: (TS22, RNA in situ) PMID:14681479
- Pgs1: (TS22, RNA in situ) PMID:14681479
- Gtf3c2: (TS22, RNA in situ) PMID:14681479
- Fuca1: (TS22, RNA in situ) PMID:14681479
- Mki67: (TS22, RNA in situ) PMID:14681479
- Maob: (TS22, RNA in situ) PMID:14681479
- Ptprt: (TS22, RNA in situ) PMID:14681479
- Sfrp5: (TS22, RNA in situ) PMID:14681479
- Gnai2 (G protein subunit alpha i2): (TS22, RNA in situ) PMID:14681479
- Ccnd2: (TS22, RNA in situ) PMID:14681479
- Stk38: (TS22, RNA in situ) PMID:14681479
- Tcf7l2: (TS22, RNA in situ) PMID:14681479
- Tgm2: (TS22, RNA in situ) PMID:14681479
- Hipk2: (TS22, RNA in situ) PMID:14681479
- Cbfb: (TS22, RNA in situ) PMID:14681479
- Hgf: (TS23, RNA in situ) PMID:28758209; (TS22, RNA in situ) PMID:14681479
- Gls2: (TS22, RNA in situ) PMID:14681479
- Slc41a3: (TS22, RNA in situ) PMID:14681479
- Notch2: (TS23, RNA in situ) PMID:21267068
- Slc18a2: (TS22, RNA in situ) PMID:14681479
- Samd1: (TS24, RT-PCR) PMID:36810619; (TS26, RT-PCR) PMID:36810619
- Col1a2 (collagen, type I, alpha 2): (TS23, RNA in situ) PMID:21267068
- Mmp15: (TS22, RNA in situ) PMID:14681479
- G6pc3: (TS22, RNA in situ) PMID:14681479
- Acot2: (TS22, RNA in situ) PMID:14681479
- Sfrp4: (TS22, RNA in situ) PMID:14681479
- Polr2d: (TS22, RNA in situ) PMID:14681479
- Taldo1: (TS22, RNA in situ) PMID:14681479
- Nsf (N-ethylmaleimide sensitive fusion protein): (TS22, RNA in situ) PMID:14681479
- Ywhae: (TS22, RNA in situ) PMID:14681479
- Sim2: (TS22, RNA in situ) PMID:14681479
- Plcl2: (TS22, RNA in situ) PMID:14681479
- Ptbp2: (TS22, RNA in situ) PMID:14681479
- Cpt1a: (TS22, RNA in situ) PMID:14681479
- S100a10: (TS22, RNA in situ) PMID:14681479
- Pip5k1a: (TS22, RNA in situ) PMID:14681479
- Brca1: (TS22, RNA in situ) PMID:14681479
- Fgf9: (TS22, RNA in situ) PMID:14681479
- Btf3: (TS22, RNA in situ) PMID:14681479
- Ccn2: (TS23, RNA in situ) PMID:21267068
- Gcnt1: (TS22, RNA in situ) PMID:14681479
- Pip5k1c: (TS16, immunohistochemistry) PMID:38275211; (TS22, RNA in situ) PMID:14681479
- Polr3e: (TS22, RNA in situ) PMID:14681479
- Cops2 (COP9 signalosome subunit 2): (TS22, RNA in situ) PMID:14681479
- Acss2: (TS22, RNA in situ) PMID:14681479
- Cntn3: (TS22, RNA in situ) PMID:14681479
- E2f4: (TS22, RNA in situ) PMID:14681479
- Atp6v1b1: (TS22, RNA in situ) PMID:14681479
- Negr1: (TS22, RNA in situ) PMID:14681479
- Galk1: (TS22, RNA in situ) PMID:14681479
- Phb2: (TS22, RNA in situ) PMID:14681479
- Aire: (TS22, RNA in situ) PMID:14681479
- Ndufb8: (TS22, RNA in situ) PMID:14681479
- Phf2 (PHD finger protein 2): (TS22, RNA in situ) PMID:14681479
- Ckm: (TS22, RNA in situ) PMID:14681479
- Acss1: (TS22, RNA in situ) PMID:14681479
- Chrm4: (TS22, RNA in situ) PMID:14681479
- Kit: (TS22, RNA in situ) PMID:14681479
- Aldob: (TS22, RNA in situ) PMID:14681479
- Iars2: (TS22, RNA in situ) PMID:14681479
- Abcb8: (TS22, RNA in situ) PMID:14681479
- Ugt1a2: (TS22, RNA in situ) PMID:14681479
- Pou3f1: (TS22, RNA in situ) PMID:14681479
- Srpk1: (TS22, RNA in situ) PMID:14681479
- Vip (vasoactive intestinal polypeptide): (TS22, RNA in situ) PMID:14681479
- Dusp22: (TS22, RNA in situ) PMID:14681479
- Slc8a1: (TS22, RNA in situ) PMID:14681479
- Camk2g (calcium/calmodulin-dependent protein kinase II gamma): (TS22, RNA in situ) PMID:14681479
- Rflnb: (TS20, RNA in situ) PMID:15661651
- Foxf1: (TS22, RNA in situ) PMID:14681479; (TS20, RNA in situ) PMID:11124112
- Pde4b (phosphodiesterase 4B, cAMP specific): (TS22, RNA in situ) PMID:14681479
- Slc27a3: (TS22, RNA in situ) PMID:14681479
- Ndufa10 (NADH:ubiquinone oxidoreductase subunit A10): (TS22, RNA in situ) PMID:14681479
- Foxj2 (forkhead box J2): (TS22, RNA in situ) PMID:14681479
- Sptlc2: (TS22, RNA in situ) PMID:14681479
- Hkdc1: (TS22, RNA in situ) PMID:14681479
- Pnp: (TS22, RNA in situ) PMID:14681479
- Akr1b8: (TS22, RNA in situ) PMID:14681479
- Sem1: (TS22, RNA in situ) PMID:14681479
- Clybl: (TS22, RNA in situ) PMID:14681479
- AI606473 (expressed sequence AI606473): (TS22, RNA in situ) PMID:14681479
- Mlxipl: (TS22, RNA in situ) PMID:14681479
- Tnrc6a: (TS22, RNA in situ) PMID:14681479
- Cbfa2t2: (TS22, RNA in situ) PMID:14681479
- Etv6: (TS22, RNA in situ) PMID:14681479
- Hlf: (TS22, RNA in situ) PMID:14681479
- Polr2b: (TS22, RNA in situ) PMID:14681479
- Ndufa1: (TS22, RNA in situ) PMID:14681479
- Dusp16: (TS22, RNA in situ) PMID:14681479
- Ndufb7: (TS22, RNA in situ) PMID:14681479
- Gapdh: (TS22, RNA in situ) PMID:14681479
- Klf13: (TS22, RNA in situ) PMID:14681479
- Pnliprp1: (TS22, RNA in situ) PMID:14681479
- Ndufa7: (TS22, RNA in situ) PMID:14681479
- Prkaca: (TS22, RNA in situ) PMID:14681479
- B3gat3: (TS22, RNA in situ) PMID:14681479
- Glrx2: (TS22, RNA in situ) PMID:14681479
- Sla: (TS22, RNA in situ) PMID:14681479
- P4ha1 (procollagen-proline, 2-oxoglutarate 4-dioxygenase (proline 4-hydroxylase), alpha 1 polypeptide): (TS22, RNA in situ) PMID:14681479
- Cbx5: (TS22, RNA in situ) PMID:14681479
- Hsd3b8: (TS22, RNA in situ) PMID:14681479
- Pcyt2: (TS22, RNA in situ) PMID:14681479
- Zfp36l1: (TS23, RNA in situ) PMID:21267068
- Gsta13: (TS22, RNA in situ) PMID:14681479
- Gpd1l: (TS22, RNA in situ) PMID:14681479
- Foxa2: (TS18, immunohistochemistry) PMID:8813084; (TS22, RNA in situ) PMID:14681479
- Hnrnpdl (heterogeneous nuclear ribonucleoprotein D-like): (TS22, RNA in situ) PMID:14681479
- Ldha: (TS22, RNA in situ) PMID:14681479
- Nfs1: (TS22, RNA in situ) PMID:14681479
- Sephs2: (TS22, RNA in situ) PMID:14681479
- Pcx (pyruvate carboxylase): (TS22, RNA in situ) PMID:14681479
- Pten: (TS22, RNA in situ) PMID:14681479
- Os9: (TS22, RNA in situ) PMID:14681479
- Kifc5b: (TS22, RNA in situ) PMID:14681479
- Dnmt1: (TS22, RNA in situ) PMID:14681479
- Meis2: (TS22, RNA in situ) PMID:14681479
- Fgf2: (TS22, RNA in situ) PMID:14681479
- Rec8: (TS22, RNA in situ) PMID:14681479
- Kcnj15: (TS22, RNA in situ) PMID:14681479
- Sucla2: (TS22, RNA in situ) PMID:17626619; (TS22, RNA in situ) PMID:14681479
- Runx1: (TS22, RNA in situ) PMID:14681479
- Elk3: (TS22, RNA in situ) PMID:14681479
- Dpf2: (TS22, RNA in situ) PMID:14681479
- Slc26a2: (TS22, RNA in situ) PMID:14681479; (TS23, RNA in situ) PMID:21267068
- E4f1: (TS22, RNA in situ) PMID:14681479
- Grhpr: (TS22, RNA in situ) PMID:14681479
- Ugt2b34: (TS22, RNA in situ) PMID:14681479
- Glce: (TS22, RNA in situ) PMID:14681479
- Has3 (hyaluronan synthase 3): (TS22, RNA in situ) PMID:14681479
- Rhobtb3 (Rho-related BTB domain containing 3): (TS23, RNA in situ) PMID:21267068
- Cyc1: (TS22, RNA in situ) PMID:14681479
- Gfi1: (TS22, RNA in situ) PMID:14681479
- Abcc3: (TS22, RNA in situ) PMID:14681479
- Sec11a: (TS22, RNA in situ) PMID:14681479
- Acad9: (TS22, RNA in situ) PMID:14681479
- Ces2e: (TS22, RNA in situ) PMID:14681479
- Impdh2: (TS22, RNA in situ) PMID:14681479
- Hs3st1: (TS22, RNA in situ) PMID:14681479
- Phyh: (TS22, RNA in situ) PMID:14681479
- Wnt8a: (TS22, RNA in situ) PMID:14681479
- Bdh2: (TS22, RNA in situ) PMID:14681479
- Nadsyn1: (TS22, RNA in situ) PMID:14681479
- Lynx1: (TS22, RNA in situ) PMID:14681479
- Zfp503: (TS22, RNA in situ) PMID:14681479
- Cfap410: (TS22, RNA in situ) PMID:14681479
- Dzip1: (TS23, RNA in situ) PMID:21267068
- Tcf7l1: (TS22, RNA in situ) PMID:14681479
- Me3: (TS22, RNA in situ) PMID:14681479
- Ppox: (TS22, RNA in situ) PMID:14681479
- Cdh11: (TS22, RNA in situ) PMID:14681479
- Sar1a: (TS23, RNA in situ) PMID:21267068
- Smim11: (TS22, RNA in situ) PMID:14681479
- Prim1: (TS22, RNA in situ) PMID:14681479
- Pklr: (TS22, RNA in situ) PMID:14681479
- Pip4k2a: (TS22, RNA in situ) PMID:14681479
- Snw1: (TS22, RNA in situ) PMID:14681479
- Farsb: (TS22, RNA in situ) PMID:14681479
- Slc27a4: (TS22, RNA in situ) PMID:14681479
- Tenm3: (TS22, RNA in situ) PMID:14681479
- Gstz1: (TS22, RNA in situ) PMID:14681479
- Adamts5 (ADAM metallopeptidase with thrombospondin type 1 motif 5): (TS22, RNA in situ) PMID:14681479
- Glud1: (TS22, RNA in situ) PMID:14681479
- Cox8a: (TS22, RNA in situ) PMID:14681479
- Rhd: (TS22, RNA in situ) PMID:14681479
- Cdh13: (TS22, RNA in situ) PMID:14681479
- Sema5a: (TS22, RNA in situ) PMID:14681479
- Myb: (TS22, RNA in situ) PMID:14681479
- Prps2: (TS22, RNA in situ) PMID:14681479
- Dazap1: (TS22, RNA in situ) PMID:14681479
- Gsc: (TS22, RNA in situ) PMID:14681479
- Nr2f6: (TS22, RNA in situ) PMID:14681479
- Gclc: (TS22, RNA in situ) PMID:14681479
- Slc15a2: (TS22, RNA in situ) PMID:14681479
- Impa1: (TS22, RNA in situ) PMID:14681479
- Foxm1: (TS22, RNA in situ) PMID:14681479
- Slc1a5: (TS22, RNA in situ) PMID:14681479
- Esco2 (establishment of sister chromatid cohesion N-acetyltransferase 2): (TS22, RNA in situ) PMID:14681479
- Erg: (TS22, RNA in situ) PMID:14681479
- Ndn (necdin, MAGE family member): (TS22, RNA in situ) PMID:14681479
- Tmem50b: (TS22, RNA in situ) PMID:14681479
- Ctnnb1: (TS22, RNA in situ) PMID:14681479
- Ets1: (TS22, RNA in situ) PMID:14681479
- Kif4: (TS22, RNA in situ) PMID:14681479
- Ncf1: (TS22, RNA in situ) PMID:14681479
- Polr2g: (TS22, RNA in situ) PMID:14681479
- Ca12: (TS22, RNA in situ) PMID:14681479
- Ikzf1: (TS22, RNA in situ) PMID:14681479
- Cs: (TS22, RNA in situ) PMID:14681479
- Kitl: (TS22, RNA in situ) PMID:14681479
- Npr1: (TS22, RNA in situ) PMID:14681479
